Gene list: hsa-miR-760
Species: Homo sapiens
Database: Harmonizome dataset TargetScan Predicted Conserved microRNA Targets
Description: microRNA 760. microRNAs (miRNAs) are short (20-24 nt) non-coding RNAs that are involved in post-transcriptional regulation of gene expression in multicellular organisms by affecting both the stability and translation of mRNAs. miRNAs are transcribed by RNA polymerase II as part of capped and polyadenylated primary transcripts (pri-miRNAs) that can be either protein-coding or non-coding. The primary transcript is cleaved by the Drosha ribonuclease III enzyme to produce an approximately 70-nt stem-loop precursor miRNA (pre-miRNA), which is further cleaved by the cytoplasmic Dicer ribonuclease to generate the mature miRNA and antisense miRNA star (miRNA*) products. The mature miRNA is incorporated into a RNA-induced silencing complex (RISC), which recognizes target mRNAs through imperfect base pairing with the miRNA and most commonly results in translational inhibition or destabilization of the target mRNA. The RefSeq represents the predicted microRNA stem-loop. [provided by RefSeq, Sep 2009] (NCBI Entrez Gene Database, 100126348)
Link: http://www.targetscan.org/cgi-bin/targetscan/vert_70/targetscan.cgi?mirg=hsa-miR-760
Set type: microRNA
Association: target gene-microRNA associations predicted using conserved miRNA seed sequences
Measurement: association by computational motif search

Genes (487):
HOXA2, HIBADH, IL6, GALC, H2BC9, H2AC12, H2BC3, H2AC13, H2BC15, H2BC13, H2BC8, GIT1, H1-3, H2AC16, WDR20, H2BC6, P3H2, H2BC1, H2AC14, RUMY1, HM13, H3C10, ANKRD11, H3C4, PSMF1,
AFAP1L2, EPB41L3, H2AC1, H2BC18, SCYL1, H3C2, H3C13, ZSWIM6, H3C12, SLC11A2, H2AC4, SH2D4A, SLCO3A1, H1-5, DGKG, H2AC7, H2AC18, H2AC15, RUMY2, H2AC19, H3C1, H2AC17, FBXO8, ELP6, H3C3,
H2BC26, H2AC25, H3C6, H3C7, FREM2, H3C15, GTF3C2, H1-2, H3C14, H2BC17, H1-4, RAB27A, LPP, QTMAN, ISY1-RAB43, PPIP5K1, MYO1F, FOXA1, CORO2B, LMNB2, GIPR, H2BC21, SLC34A2, RAB43, H2AC8,
TNIP1, MMP2, PDE2A, EPHB3, PLEKHA6, STARD3, PABPC1L2A, LRRC59, ZNF79, PABPC1L2B, SPINK7, POP7, GPR153, MOCS1, CIAO1, FSHR, MOBP, PIP4K2B, TSC22D3, FABP3, FBXL3, PYGO2, GMEB2, SNN, SHCBP1,
CSNK2A1, FBXL20, NECAP1, CDK5R1, MXRA7, FFAR4, PNKD, PHC2, CAPN14, FNDC5, AP4E1, PPP1R37, ITGA3, ELAPOR1, CEP120, PIK3R5, EPG5, WSB1, MTSS2, ABAT, SEC24C, BLTP3A, KIAA0513, TEAD2, SLC6A1,
EPB41, CDX2, CLK3, PIP4K2C, KXD1, HMGCR, SLC7A1, GOLGA7, KCNC4, MBNL1, RGS6, RNPS1, PRMT6, KMT2D, STARD8, HES7, KAT7, MYO18B, C16orf54, SPTBN4, KCNK5, DNMT3B, C20orf202, DAGLA, SNCB,
OSBPL5, NGFR, MAU2, MIER2, PUM1, DISC1, ZNF22-AS1, GRK5, PGS1, ADGRB1, IYD, PTPN9, STK4, MTMR3, CCDC149, KCNA6, KCNE5, TMEM184B, DNAAF9, ENG, DISP3, SP8, ATAD2B, TMEM221, FGF1,
KIAA1143, CYB5B, UBE2K, KCTD4, CRTAP, PHLDB1, MRTFB, OPA1, BCAN, SHISA6, MEX3A, AKAP3, DCLRE1B, POGK, STMN3, H2AC6, H3C11, TMEM79, PRKAB2, NAA50, RASSF3, SSC4D, SAP30L, DAB2IP, ENSA,
CASQ2, SMARCE1, LAMP3, BAG1, VAV2, HDX, TMEM201, TMEM44, SHMT2, MFHAS1, SPSB4, SLC25A34, ASXL1, FAM110B, SLC36A1, NUDT11, IKZF4, CAMK2G, TOMM40L, CRB2, MTUS1, RAD18, CACNA1D, STX1B, DOCK7,
E2F4, TRIM9, CRTC2, RBM19, KLHL25, KRT32, BEND4, NPTXR, CLASP1, NRAS, MRRF, ZNF784, CNIH2, PDK3, PLEKHM1, DUSP18, PARD6B, MAPK1IP1L, PTP4A2, MTUS2, SEPHS2, PEAR1, ZNF502, HNRNPA2B1, SPRYD4,
PHF20, TADA2B, MAGED1, GPR3, TUBB, ARHGAP23, PRUNE1, COPS7A, SP1, SERTAD2, EREG, UBIAD1, EIF1, RAB3D, DND1, PPP1R10, JADE1, ZNF395, PRAF2, INSR, ZNF362, RHOBTB2, SCARA5, UBTD2, RASL10B,
RAD51D, ZBTB7B, H2AC21, TOX4, LRRC32, PIGA, MAPT, RETREG3, CCBE1, H2AC20, TRIOBP, CNTNAP1, PRR14L, EMILIN3, TBC1D20, COPS7B, H2BC4, IL13RA1, PGCKA1, MAP2K1, H2BC7, CEP68, YWHAZ, MCRS1, H2BC11,
SNX1, FAM219A, ST6GALNAC6, ATXN1L, RBBP4, LDAH, HYOU1, RICTOR, TSPAN11, NAALADL2, OPRL1, RNF11, KHK, HNRNPA1, REPS2, CDK17, KDM4A, H3-4, KCNQ4, GPX6, PDS5A, ACVRL1, PACS2, OSBPL10, TRPM7,
VGLL3, ABHD15, FLJ45513, RALB, ABCA1, H2BC10, SLC4A4, ARHGEF39, DHCR24, C20orf203, RPS6KA3, SMG6, DHDDS, FHIP2B, SCRT2, NCOR1, RYBP, SYT2, UBN1, NOL12, EIF5, ACVR1B, MAP3K11, TMEM63B, ANP32A,
BCL2L2, LIFR, ADD2, PHF24, SLC7A6, LOC100130705, HPCA, CLCN5, ADAM12, UBALD1, CISH, ARHGAP26, PXMP4, IGDCC3, MYO5A, AUP1, RELT, PARP10, STX4, IFFO2, MAP3K13, ELOA, SGTA, CDHR3, PNRC2,
CASZ1, SZRD1, LZTS3, KPNA4, EMP2, CACNA1I, B4GALT6, ELMO1, SAC3D1, PHF21A, LRRC20, ZXDC, MMP15, DTX4, PPDPF, CBL, NRG2, RBFOX2, TRAF4, NACC1, JARID2, STIMATE, MMP16, TBC1D24, MOB3B,
MTMR2, DLGAP1, MIDEAS, CCDC6, UCK2, ELL, TWF1, CNTNAP2, RBMS2, NAP1L1, GLG1, VGLL4, ZMIZ1, ADCYAP1R1, KPNA6, EYA4, ZDHHC21, CFAP263, EMX1, STX3, TRIM2, COL12A1, SEMA5A, ATF7, SORL1,
SDK2, MSL1, SLC22A23, WASF2, PURB, ACAP3, CEP164, WDR37, FGF9, SYNPO2, KCNMA1, TBKBP1, BICRAL, XPO5, IPO5, PAQR8, HYCC2, SH3TC2, SMG1, SREK1IP1, HEYL, CTDSP2, STX6, SCN4B, ZDHHC9,
ANKRD52, SLC12A6, GALNT10, CBX5, PLXNA4, ADARB2, PTGIS, ATOH8, SMAD4, SAMD4B, SCAMP5, SLC1A2, KIAA1549L, RMND5A, RC3H1, MFAP3, CNP, SLC4A7, PLXNA2, TIA1, GJC1, CDK6, RBMS1, ATP2B2, DCUN1D5,
MEF2C, CREB5, NDOR1, POU6F1, PSD3, IGF2BP1, FMNL3, ANKFY1, EXOC5, ZFTA, VASH1, NXPH3
